microRNA set: Ciz1
Species: Mus musculus
Database: miEAA, NPInter mature

microRNAs (4):
mmu-miR-290a-5p, mmu-miR-292a-5p, mmu-miR-293-5p, mmu-miR-6240
